Compound: TALABOSTAT
Species: Homo sapiens
Database: DGIdb

Targets (5):
- CSF3 (colony stimulating factor 3): TdgClinicalTrial
- DPP4 (dipeptidyl peptidase 4): inhibitor; GuideToPharmacology
- DPP8 (dipeptidyl peptidase 8): inhibitor; GuideToPharmacology
- DPP9 (dipeptidyl peptidase 9): inhibitor; GuideToPharmacology
- FAP (fibroblast activation protein alpha): TTD
